# ACAGCUC

Organism: Mus musculus
Source: miEAA, miRBase Seed family mature

microRNAs (1):
mmu-miR-674-3p
